Relations of Homo sapiens PGAP2 in MSigDB transcription factor motif sets, through Pathway Commons

PGAP2 has its expression controlled by ESRRA; HNF1A; LEF1; MAZ; TCF3; TEAD1.